Organism: Homo sapiens
Source: Harmonizome dataset HMDB Metabolites of Enzymes
Set type: metabolite
Association: protein-metabolite associations by manual literature curation
Measurement: association by literature curation

Genes (34):
- LIPG (lipase G, endothelial type)
- CD36 (CD36 molecule (CD36 blood group))
- MOGAT2 (monoacylglycerol O-acyltransferase 2)
- APOB (apolipoprotein B)
- MGLL (monoglyceride lipase)
- LIPC (lipase C, hepatic type)
- LIPE (lipase E, hormone sensitive type)
- P4HB (prolyl 4-hydroxylase subunit beta)
- CPT2 (carnitine palmitoyltransferase 2)
- SLC27A1 (solute carrier family 27 member 1)
- MOGAT3 (monoacylglycerol O-acyltransferase 3)
- CPT1A (carnitine palmitoyltransferase 1A)
- PNLIP (pancreatic lipase)
- DGAT1 (diacylglycerol O-acyltransferase 1)
- PNLIPRP1 (pancreatic lipase related protein 1)
- CETP (cholesteryl ester transfer protein)
- APOA4 (apolipoprotein A4)
- CPT1B (carnitine palmitoyltransferase 1B)
- APOC3 (apolipoprotein C3)
- LIPF (lipase F, gastric type)
- PNPLA4 (patatin like domain 4, phospholipase and triacylglycerol lipase)
- CEL (carboxyl ester lipase)
- LPL (lipoprotein lipase)
- PNLIPRP2 (pancreatic lipase related protein 2 (gene/pseudogene))
- PNPLA3 (patatin like domain 3, 1-acylglycerol-3-phosphate O-acyltransferase)
- APOE (apolipoprotein E)
- APOA1 (apolipoprotein A1)
- PLB1 (phospholipase B1)
- LIPA (lipase A, lysosomal acid type)
- CES1 (carboxylesterase 1)
- MOGAT1 (monoacylglycerol O-acyltransferase 1)
- APOA5 (apolipoprotein A5)
- DGAT2 (diacylglycerol O-acyltransferase 2)
- MTTP (microsomal triglyceride transfer protein)

Set: TG(18:1(11Z)/20:5(5Z,8Z,11Z,14Z,17Z)/24:1(15Z))
Link: http://www.hmdb.ca/metabolites/HMDB49623
